Organism: Mus musculus
Source: miEAA, miRWalk GO mature

microRNAs (4):
- mmu-miR-7b-5p
- mmu-miR-149-5p
- mmu-miR-758-3p
- mmu-miR-30e-5p

microRNA set: GO0034389 lipid particle organization
